Organism: Sus scrofa
Source: Gene Ontology annotations
Aspect: cellular component
Evidence codes: IEA electronic annotation

Genes annotated directly (1):
- PCSK9 (proprotein convertase subtilisin/kexin type 9): part of, IEA

GO term: PCSK9-AnxA2 complex
A protein complex consisting of the serine protease PCSK9 (proprotein convertase subtilisin/kexin-9) and annexin A2 (AnxA2).
Identifier: GO:1990667
Synonyms: PCSK9-Annexin A2 complex; PCSK9.AnxA2 complex; PCSK9:ANXA2 complex
Parent terms: is a protein-containing complex
